ZFP1 (ZFP1 zinc finger protein)
Homo sapiens, ChEA3 tissue library, breast

Content: genes co-expressed with the factor in samples of this tissue

Co-expressed genes (300):
NRAS, RPS6KB1, APPBP2, ZDHHC20, TLK2, PRELID3B, ZNF572, TRIM37, HEATR6, SIKE1, BRIP1, INTS2, USP32, SKA2, DHX40, NBN, COIL, MED13, RPE, CSDE1, TUBD1, NOL11, PSMD6, HMGN1, ZNF627,
SLC25A24, CAND1, ATMIN, NCOA3, SMG8, PRMT6, CLTC, RBAK, HIPK1, BCAS2, NMD3, ZBTB6, DPY19L4, PPM1D, TRIQK, B3GALNT1, OTUD6B, TBK1, RNF139, SOCS4, ANKRD18EP, THOC7, ZNF510, SPTSSB, MREG,
DDX6, ZNF12, RAD54B, SRSF1, ARPP19, GNA13, CEP15, SPOPL, ZNF845, TOP2B, ZNF217, BAG5, DCLRE1B, NUCKS1, EPB41L5, PSMD12, UBE4A, ASB7, EIF4B, STYX, CPNE3, LMBR1, NRCAM, RAB22A, PPP6R3,
C3orf38, ALKBH1, SETD3, AP4E1, FTSJ3, MB21D2, SIX4, LARP4, HENMT1, AP1G1, NELFCD, DHX9, SACK1B, MAP10, ISOC1, SNX4, MIER3, TMX1, OSGIN2, SLC9A2, ALG10, SMARCD2, GSKIP, DCAF13, AZIN1,
ZNF287, RFWD3, IDE, RP11-382A20.3, CMTR2, RMDN1, PDIK1L, RNGTT, CSTF1, SP3, PPP4R2, ADAMTS19, CENPN, KICS2, DNAAF2, PRKAR1A, CCNT1, ZFP62, KDM5B, TCFL5, TOPBP1, PFDN4, RBM27, DSCAM, CCDC47,
RRN3, DPM1, ATF1, ZNF410, CCDC117, XRCC5, ZMYND11, HECTD1, PPP1R15B, SET, KRT18, PPP1R3D, EIF3E, RP3-382I10.7, BEND3P1, VANGL1, EIF2S1, INPP4B, BRCA2, BAGE2, XRN2, C6orf120, ZNF443, SLC25A15, EEIG2,
G2E3, RPL30, MAPK6, ZFP90, LRRC37A16P, ZBTB2, NIF3L1, TRUB1, GPHRB, MATR3, CHD6, GNPNAT1, BOD1, BCAS3, E2F6, MTMR4, AGGF1, ERCC6L2, FAM199X, ATPSCKMT, FANCM, PARD6B, GPHRA, FANCI, LMNB1,
GID8, TATDN1, ZNF887P, NCBP1, SF3B3, PLEKHF2, SUPT16H, GAPVD1, USP10, ATP9A, EIF5, SUMO3, TAF11, ARHGAP12, TMED8, PSPC1, POLE3, CTCF, TAF7, METTL18, ORC5, CHMP2B, UBFD1, IREB2, FAM106DP,
ZNF148, MTFR1, TADA1, PSMA4, SCAMP1, STX6, GEMIN5, FBXW11, MAP4K3, TYW2, PRIM1, TDRKH, LRRC58, KAT14, ZNF823, XPO1, TSPYL1, DDX20, ZBTB33, KLHL12, SYT10, FAM171B, DBF4, FAM217B, SLC35A1,
RAD51C, NAA50, GLRX5, DCP2, SYTL2, HLTF, PSMD7, ADGRG6, KARS1, RFC3, GRHL2, SCAF8, THUMPD3, GZF1, TMEM184C, SFXN1, DMRTA1, GINS1, ALDH5A1, MRPL19, PCCB, BLM, ERI2, ZBTB26, ZNF138,
LEO1, NRIP1, RMND1, DARS2, DNA2, RBM12B, GFRA1, TMEM97, TAF9B, SYTL5, ZNF75D, STAG1, ZNF564, STRBP, MRPL9, TDG, UBA2, FAM91A1, TMEM64, CRNKL1, GOLGA5, RMP64, TPTE, OXR1, ARL5B,
FAM120AOS, TRPM7, SAMD15, SPPL2A, CPSF3, XPOT, CDC23, CBX1, VSIG10, PTBP3, TBC1D30, TTF2, GABPB1, POLR3C, ZBED8, RAD23B, ZNF14, GDI2, MAIP1, PRC1, INTS8, SLC38A1, TMEM183A, ZNF322, NEDD1
